microRNA set: cellular response to endothelin (GO:1990859)
Species: Mus musculus
Database: miEAA, GO Annotations indirect mature

microRNAs (3):
mmu-let-7b-5p, mmu-miR-181a-5p, mmu-miR-340-5p
